Organism: Homo sapiens
Source: Probes & Drugs

Targets (14):
- CHRM1 (cholinergic receptor muscarinic 1): antagonist; biochemical pActivity 6.82; cellular pActivity 7.51; drug target
- CHRM2 (cholinergic receptor muscarinic 2): antagonist; biochemical pActivity 6.68; cellular pActivity 5.92
- CHRM3 (cholinergic receptor muscarinic 3): antagonist; biochemical pActivity 6.89
- CHRM4 (cholinergic receptor muscarinic 4): antagonist; biochemical pActivity 8.15
- CHRM5 (cholinergic receptor muscarinic 5): antagonist; biochemical pActivity 7.62
- GRIN1 (glutamate ionotropic receptor NMDA type subunit 1): biochemical pActivity 5.77
- GRIN2A (glutamate ionotropic receptor NMDA type subunit 2A): biochemical pActivity 5.77
- GRIN2B (glutamate ionotropic receptor NMDA type subunit 2B): biochemical pActivity 5.77
- GRIN2C (glutamate ionotropic receptor NMDA type subunit 2C): biochemical pActivity 5.77
- GRIN2D (glutamate ionotropic receptor NMDA type subunit 2D): biochemical pActivity 5.77
- GRIN3A (glutamate ionotropic receptor NMDA type subunit 3A): biochemical pActivity 5.77
- GRIN3B (glutamate ionotropic receptor NMDA type subunit 3B): biochemical pActivity 5.77
- HRH1 (histamine receptor H1): biochemical pActivity 5.17; cellular pActivity 4.75
- KCNH2 (potassium voltage-gated channel subfamily H member 2): biochemical pActivity 5.12

Compound: PROCYCLIDINE
